GO term: cell differentiation
Species: Drosophila melanogaster
Database: Gene Ontology annotations
Description: The cellular developmental process in which a relatively unspecialized cell, e.g. embryonic or regenerative cell, acquires specialized structural and/or functional features that characterize a specific cell. Differentiation includes the processes involved in commitment of a cell to a specific fate and its subsequent development to the mature state.
Identifier: GO:0030154
Parent terms: is a cellular developmental process
Child terms with annotated genes: oenocyte differentiation (11); hematopoietic progenitor cell differentiation (1); mystery cell differentiation (1); oocyte differentiation (159); glial cell differentiation (40); ectodermal cell differentiation (3); neuroblast differentiation (52); cell differentiation in spinal cord (2); neurogenesis (874); myeloid cell differentiation (1); neuron differentiation (757); epithelial cell differentiation (332); cardiocyte differentiation (24); endodermal cell differentiation (1); hemocyte differentiation (34); compound eye cone cell differentiation (12); muscle cell differentiation (116); cell fate commitment (315); myoblast differentiation (5); mesodermal cell differentiation (14); cell development (1353); spermatid differentiation (158); mesenchymal cell differentiation (5); stem cell differentiation (30); pigment cell differentiation (10); renal filtration cell differentiation (13); Malpighian tubule tip cell differentiation (9)
Aspect: biological process
Further genes annotated only to more specific terms: 1536
Evidence codes: IBA biological aspect of ancestor; IEA electronic annotation; IMP mutant phenotype; TAS traceable author statement

Genes annotated directly (7):
- bs (blistered): involved in, IMP PMID:9550715
- how (held out wings): involved in, TAS PMID:12361595
- lab (labial): involved in, TAS PMID:10512197
- Mef2 (Myocyte enhancer factor 2): involved in, IBA; IEA
- mew (multiple edematous wings): involved in, TAS PMID:10936444
- N (Notch): involved in, IMP PMID:29276156; IEA
- ush (u-shaped): involved in, IBA; IEA

Genes annotated directly: involved in, IBA (63):
Ets98B, HHEX, sgg, fd59A, fd19B, Fs, Sox15, scro, cad, csw, Hr83, Ets65A, Mad, croc, dsf, eya, bel, Src42A, Src64B, Dll, tin, HGTX, vas, Ets21C, Eip74EF,
pnt, hop, Hr96, usp, CG32006, CG12716, Dad, FoxL1, ems, Rbf, EcR, CG32354, CG1077, Hnf4, Ilk, slp1, sax, Med, aop, fd96Cb, bap, fd96Ca, Smox, Hr78, NK7.1,
fkh, Rbf2, fd102C, slou, Ets97D, vnd, CG15696, svp, fd3F, Eip75B, Ets96B, tll, bsh

Genes annotated directly: involved in, IEA (36):
- sina (seven in absentia)
- Cad88C (Cadherin 88C)
- fra (frazzled)
- sdk (sidekick)
- Obsc (Obscurin)
- tapas (tapas)
- rn (rotund)
- tum (tumbleweed)
- sns (sticks and stones)
- robo1 (roundabout 1)
- CG7166 (uncharacterized protein)
- CG33543 (uncharacterized protein)
- toy (twin of eyeless)
- klg (klingon)
- fipi (factor of interpulse interval)
- trol (terribly reduced optic lobes)
- en (engrailed)
- sqz (squeeze)
- sls (sallimus)
- shn (schnurri)
- robo2 (roundabout 2)
- Strn-Mlck (Stretchin-Mlck)
- bt (bent)
- hbs (hibris)
- Cul3 (Cullin 3)
- hh (hedgehog)
- tej (tejas)
- nerfin-2 (nervous fingers 2)
- Smurf (SMAD specific E3 ubiquitin protein ligase)
- ash1 (absent, small, or homeotic discs 1)
- nerfin-1 (nervous fingers 1)
- Cad74A (Cadherin 74A)
- ey (eyeless)
- inv (invected)
- CG34353 (uncharacterized protein)
- MnM (myomesin and myosin binding protein)

Shown not to apply (1):
- edl (ETS-domain lacking)
